regulation of arachidonic acid secretion (GO:0090237)
Homo sapiens, miEAA, GO Annotations indirect mature

microRNAs (34):
- hsa-miR-4722-3p
- hsa-miR-1976
- hsa-miR-6747-3p
- hsa-miR-486-3p
- hsa-miR-365a-5p
- hsa-miR-6783-3p
- hsa-miR-615-3p
- hsa-miR-1468-5p
- hsa-miR-23a-5p
- hsa-miR-23b-5p
- hsa-miR-99b-3p
- hsa-miR-6742-3p
- hsa-miR-4766-5p
- hsa-miR-7152-5p
- hsa-miR-8052
- hsa-miR-6852-5p
- hsa-miR-4279
- hsa-miR-939-3p
- hsa-miR-331-3p
- hsa-miR-3199
- hsa-miR-4740-3p
- hsa-miR-3182
- hsa-miR-642a-3p
- hsa-miR-6778-3p
- hsa-miR-1343-3p
- hsa-miR-3074-5p
- hsa-miR-203a-3p
- hsa-miR-532-5p
- hsa-miR-498-5p
- hsa-miR-4643
- hsa-miR-642b-3p
- hsa-miR-365b-5p
- hsa-miR-5190
- hsa-miR-6727-3p
